Wnt receptor activity
Xenopus laevis, Gene Ontology annotations

Combining with a Wnt protein and transmitting the signal across the plasma membrane to initiate a change in cell activity.

Identifier: GO:0042813
Synonyms: Wnt-activated receptor activity
Parent terms: is a transmembrane signaling receptor activity
Aspect: molecular function
Evidence codes: IEA electronic annotation; ISO sequence orthology

Genes annotated directly (4):
- fzd4.S (frizzled class receptor 4 S homeolog): enables, IEA; ISO PMID:11044615
- fzd5.L (frizzled class receptor 5 L homeolog): enables, IEA
- lrp5.L (LDL receptor related protein 5 L homeolog): enables, IEA
- lrp6.L (LDL receptor related protein 6 L homeolog): enables, IEA
